Relations of Homo sapiens SPTBN4 in curated interaction databases, through Pathway Commons

SPTBN4 interacts with A2ML1 (BioGRID) [PMID 33961781]; ANK3 (BioGRID/HPRD) [PMID 11807096]; ANLN (BioGRID) [PMID 31586073]; ANTXR2 (BioGRID) [PMID 33961781]; AR (BIND) [PMID 16137620]; ARC (BioGRID) [PMID 17466953]; ATF2 (BIND) [PMID 15546613]; BLVRA (BIND) [PMID 16137620]; BMI1 (IntAct) [PMID 34316702]; BRAF (IntAct/BioGRID) [PMID 31980649]; BSG (BioGRID) [PMID 34709727]; CARM1 (BIND) [PMID 16137620]; CDC37 (IntAct/BioGRID) [PMID 21900206]; CDC6 (BIND) [PMID 16109380]; CDKL5 (IntAct/BioGRID) [PMID 21653829]; CELSR3 (IntAct/HPRD) [PMID 12421765, 14681467]; CENPU (IntAct/BioGRID) [PMID 21900206]; CFAP298 (IntAct) [PMID 35914814]; CHMP4B (BioGRID) [PMID 31586073]; CHMP4C (BioGRID) [PMID 31586073]; CIT (BioGRID) [PMID 31586073]; CLDN11 (BIND) [PMID 15924147]; CLK1 (BioGRID) [PMID 26167880]; CREBBP (BIND) [PMID 15829968]; CTNNB1 (BIND) [PMID 15829968].
SPTBN4 interacts with DISC1 (IntAct/BioGRID/HPRD) [PMID 12812986]; E2F4 (BIND) [PMID 11799067, 15525513, 15782160]; ECT2 (BioGRID) [PMID 31586073]; EP300 (BIND) [PMID 16137620]; ERBB2 (IntAct) [PMID 24189400]; ESRRB (BioGRID) [PMID 24189400]; ETS1 (BioGRID) [PMID 33961781]; GADD45A (IntAct/BioGRID) [PMID 21900206]; GSK3B (IntAct/BioGRID) [PMID 21900206]; HMGA1 (BIND) [PMID 15924147]; HNRNPH1 (BioGRID) [PMID 26760575]; HNRNPL (BioGRID) [PMID 28611215]; HOMER1 (IntAct/BioGRID) [PMID 26186194, 28514442, 33961781]; JUN (BIND) [PMID 15546613]; KAT5 (BIND) [PMID 15829968]; KIAA1549 (BioGRID) [PMID 31980649]; KIF14 (BioGRID) [PMID 31586073]; KIF20A (BioGRID) [PMID 31586073]; MAPT (IntAct) [PMID 26402096, 35063084]; MBD3 (BIND) [PMID 14633992]; MCM5 (BIND) [PMID 16109380]; MECP2 (BIND) [PMID 14633992]; MED1 (BIND) [PMID 16137620]; MORC3 (IntAct) [PMID 35914814]; NCOA1 (BIND) [PMID 16137620].
SPTBN4 interacts with NCOA2 (BIND) [PMID 16137620]; NCOA3 (BIND) [PMID 16137620]; NEK2 (IntAct/BioGRID) [PMID 21900206]; NHLRC2 (BioGRID) [PMID 31594818]; ORC1 (BIND) [PMID 16109380]; ORC2 (BIND) [PMID 15910003, 16109380]; ORC4 (BIND) [PMID 16109380]; PCDHGC3 (IntAct/BioGRID) [PMID 28514442, 33961781]; PFDN1 (IntAct/BioGRID) [PMID 21900206]; PNP (BioGRID) [PMID 33961781]; POLR2A (BIND) [PMID 15899964]; POM121L1P (BioGRID) [PMID 33961781]; PRC1 (BioGRID) [PMID 31586073]; PTPRN (IntAct/BioGRID/HPRD) [PMID 11086001]; PTPRN2 (IntAct/BioGRID/HPRD) [PMID 11086001]; RAD51D (IntAct/BioGRID) [PMID 30021884]; RBL2 (BIND) [PMID 15525513]; RPS6KA6 (IntAct/BioGRID) [PMID 21900206]; RSBN1 (IntAct/BioGRID) [PMID 28514442, 33961781]; RUVBL1 (BIND) [PMID 15829968]; RYBP (IntAct) [PMID 34316702]; SERPINB13 (BIND) [PMID 15829968]; SP1 (BIND) [PMID 15838506]; SPTA1 (BioGRID) [PMID 16889989]; SPTAN1 (BioGRID) [PMID 17607528].
SPTBN4 interacts with TAF1 (BIND) [PMID 15899964, 15988478]; TBP (BIND) [PMID 16137620]; TIMD4 (BioGRID) [PMID 33961781]; TLE3 (BioGRID) [PMID 37689310]; TP53 (BIND) [PMID 16009130]; TP73 (BIND) [PMID 15893728]; TPPP (BioGRID) [PMID 33961781]; XRCC5 (BIND) [PMID 15910003].